Gene set: CDK5
Species: Homo sapiens
Database: Harmonizome dataset Pathway Commons Protein-Protein Interactions
Description: cyclin-dependent kinase 5. This gene encodes a proline-directed serine/threonine kinase that is a member of the cyclin-dependent kinase family of proteins. Unlike other members of the family, the protein encoded by this gene does not directly control cell cycle regulation. Instead the protein, which is predominantly expressed at high levels in mammalian postmitotic central nervous system neurons, functions in diverse processes such as synaptic plasticity and neuronal migration through phosphorylation of proteins required for cytoskeletal organization, endocytosis and exocytosis, and apoptosis. In humans, an allelic variant of the gene that results in undetectable levels of the protein has been associated with lethal autosomal recessive lissencephaly-7. Alternative splicing results in multiple transcript variants. [provided by RefSeq, May 2015] (NCBI Entrez Gene Database, 1020)
Link: http://www.ncbi.nlm.nih.gov/gene/1020
Set type: interacting protein
Association: protein-protein associations from low-throughput or high-throughput protein-protein interaction data
Measurement: association by data aggregation

Genes (1220):
GOLPH3, CORO1C, MBP, STARD7, STARD10, TTN, RAB10, VPS16, SRRM2, NAGLU, CDK1, COPB2, WASF1, KRT8, HCFC1, SPRR2B, RTN3, PDCD6, XRCC5, PLA2G4B, PTPN9, VAMP7, DOK2, SGK1, HSPD1,
PSMC1, XPO4, ARL1, SH3GL2, ARAP3, TMED10, PRKAG1, KLC1, NCAPG, CDC27, MAPKAPK2, CCT4, SNX6, EEF2, PMAIP1, AP3D1, EIF2AK4, ARL8B, EPHA4, XRCC6, PIK3R4, DDX5, STXBP1, CAMK2A, COMMD3,
GALC, VIM, NSMCE3, STAM, RHOF, DBN1, CDK12, GOT1, UBC, NDEL1, CDK5RAP3, HRNR, SMC1A, KHDRBS1, PLEKHA5, CCT8, STX17, STK16, STK39, HIP1R, AP3B1, ANXA1, NCK2, TOP1, ARHGAP1,
JAK1, PTK2B, PLIN3, DGKQ, PRXL2A, EPHA2, EXOC5, LRP10, GSK3B, TRAPPC4, VTI1A, ANXA5, TNFRSF14, FER, INSR, BIN1, TLN1, BET1, PLEKHA2, STARD5, CDC42SE2, KIF20B, BRD4, TBK1, AURKB,
ZNFX1, NEFL, BCCIP, MCM2, EXOC8, VPS18, CLTA, VPS37B, PLXNA1, GBP1, CSNK2A1, LGMN, CKAP5, DOCK5, CENPV, RPS6KA3, CSNK1D, RAB8A, CDK13, STAT5A, ATR, H1-0, SACK1A, TNIK, TCP1,
RANBP1, RIPK2, VPS39, ARF4, CCNB2, SNX13, EXPH5, EHD4, CDK17, SHD, EHD1, TYMP, EEF1A2, PTK2, CLCN7, ITPK1, LAMP1, SSB, TP53BP2, RNF32, MEF2D, NRP1, TAP2, MTHFD1, BSG,
ACTN4, URGCP, SYNE1, CAB39, HOOK1, ARHGEF2, NACA, RMND1, NAPG, CUX1, EXOC6, MAP3K3, EPHA5, ARL15, RAB19, RPS16, MAP4K5, TSG101, OSBPL8, WDFY3, RPS6KA4, WLS, IDH1, VPS33B, TBC1D17,
NSF, ECT2, GTF3C4, KIT, UGDH, GNAI2, ARHGAP18, NEFH, PHLDA2, TPPP, CDK5R1, GOLGA7, CSNK1E, NAAA, SPTBN2, SEPTIN8, CAMKK2, EGFR, TUBA1B, CDK2, PRKCB, ARL5A, ADCK1, ANXA11, SNRNP200,
INPPL1, NF1, SLC30A9, MOSPD2, ARF1, ANAPC4, EFTUD2, EIF3J, RUFY1, SEMA3A, RALA, ATP6V1E1, FSD1, PICK1, AP1S1, RAB23, RIN1, PHKG2, ULK3, PMF1, CABLES1, TBKBP1, HSP90AB1, VAPA, ARHGEF26,
NEDD4, SDF4, AP3S1, GRTP1, GADD45GIP1, LDHA, NEK6, XPO7, PCNA, CFL1, HSPA1B, HDHD5, FGR, ARPC4, GNB2, RIC8A, USP8, PHGDH, GBF1, LMO7, HNRNPA1L2, SNX9, BLOC1S1, PGAM5, NTRK1,
MAPK1, WASHC5, DAB1, CSE1L, NF2, FERMT2, SCYL1, PPM1A, TAOK1, PRKCQ, PPP1CA, PRAF2, MAPK13, ARFGEF2, VRK1, SEC23A, RPL31, MAP3K11, PIN1, KRT77, PRKAR2A, PRDX2, EIF2B3, DDX3X, GNA11,
DOP1B, ASPSCR1, SPTBN1, ATP5F1C, CADPS2, TM9SF1, VAMP8, TTC19, SEPTIN10, MAP2K3, TGFBRAP1, CDKN1A, STXBP3, TUBB3, PDS5B, AP2M1, GOSR2, TUBA1C, IPCEF1, HSPB1, TJP2, EPHB3, STAT5B, SNX12, ATP6V0C,
ANAPC1, RHOT2, DOCK6, DCTPP1, AHNAK, CCNA2, STAT1, SLC25A33, TRRAP, GDI2, HSPA9, ILKAP, CDC37, ARHGAP35, ARL2, GOLT1B, NLK, COPB1, ARCN1, FGD3, RUVBL1, MIR9-1HG, ACTB, EIF2B5, BCAP31,
OSBPL10, PCYOX1, PDZD8, SCAMP2, MAD2L1, DCTN3, PPP2R2A, PRKD2, CSK, BAIAP2, RANBP17, SPRR2E, RHEB, FRYL, ACTN1, PSMD6, HGS, CTNNB1, CCT5, CDKN1B, CSNK1G3, DST, MAD1L1, NQO2, FLOT1,
LGR5, ADK, PLEC, RABAC1, DPYSL2, SEC16A, CHD4, PDIA3, CHMP1A, ECPAS, GLYR1, RPLP0, ACAA1, SH3GLB1, MVP, ACOT11, ELMO3, PKMYT1, CSNK1A1, G6PD, ANXA8L1, PPARG, PIP5K1C, DSP, PRKDC,
PRKAA1, CHMP6, SEPTIN5, ZFPL1, SVIL, SNF8, PPL, BRCA1, FOLR1, HSPA5, WEE1, ARHGEF1, CHMP1B, MAPK15, LMTK2, MYO7B, ALAS1, SEPTIN14, AGK, RAB2A, ARHGEF10L, CPS1, GAPDH, ARAF, AARS1,
PPP1CB, REPS1, MAPK14, SMC4, LRBA, OTUB1, RAC1, FGD4, RABEP1, PPM1B, WASH2P, PPP2R2D, PDPK1, PLXNA3, OSBPL3, TUBA1A, CHD3, PPT1, KNTC1, CSNK1G1, CAMK2B, FIS1, CDK11A, PRKCD, CTNND1,
SEC61G, TAP1, SHMT2, ANKFY1, ROCK1, IQGAP2, ANP32A, YBX1, ZWINT, ANXA4, SPECC1, JUP, ARFRP1, FLNB, EEF1A1, CALM1, ZFYVE1, MARK4, DDR1, HADHB, MAPK8, EXOC4, GNAS, DRD2, SAR1A,
IQGAP1, CDC42BPG, LSG1, MAP2K2, AP1G1, PLCB3, PTPN18, MARK2, SEC61B, STEAP3, PPP4R3A, SWAP70, EIF2B1, BAG6, ACVR1B, PLXNA4, BMP2K, ARHGAP17, MYC, IRF9, PPIA, GFPT1, ALDOA, CCT6A, RACK1,
MAPK10, RAPGEF4, SCARB2, NAPA, MAPK3, HTRA2, GNAQ, RAB11B, CKS2, CPNE1, RAB21, RRAS, ARL8A, TBC1D9B, MAP3K4, BRAF, FRMPD3, DCX, RABL6, SPC25, ADAM28, ERGIC3, CLIC1, PIK3C2A, RAB43,
WDR1, SNX7, EXOC3, PHB2, ALDOC, SNX5, NEFM, CNDP2, ATP6V1A, HOOK2, GNB4, GM2A, SGK3, BLOC1S4, SEPTIN7, TOM1, ILK, RAB20, STAG1, DNM1, GARS1, RSF1, CTSD, DCTN2, TRAP1,
GRAMD1A, APP, ABCF1, NOS3, WASHC4, KYNU, LEMD3, SEC61A1, VPS52, JAK2, ATP6V1G1, CCNO, ERBB3, SIK2, MAPK8IP3, ATP2A2, TRAPPC3, DCPH1, TLN2, PLD2, ATAD3B, VPS33A, PRDX6, STX4, VPS4A,
AR, PSAP, TIMM44, USP9X, DUSP3, TUBB2A, APEX1, TRIM24, LANCL1, TXLNG, DYNLL1, GLUD1, FERMT1, CDKN1C, TMED1, KIFC1, SCAMP1, COQ8A, OSBP, CDK9, EFNA5, TNK1, CLTC, ODF1, FGFR1,
PDCD6IP, C2CD5, DNMT1, MAPT, RPS10, SYNJ2BP, NRAS, VAPB, PAK1, YWHAB, ERLIN1, TMOD3, VPS29, VPS35, DPYSL5, DNM2, DHX29, RBX1, MON2, SFT2D2, NES, PLK4, SSBP1, NME2, RAB6A,
ACSF2, MYCN, VPS36, MYH10, INPP4B, PLEKHH1, DYNC1LI2, CAMK2D, SH2D3A, SIK3, ANKRD11, ESPL1, ARL6IP1, ADRM1, BLOC1S6, SCFD1, MAPRE1, CAND1, PSMA5, ANAPC2, MAP4K2, RAB3GAP2, PPP5C, TXLNA, YWHAE,
RAB5C, DAGLB, SNAPIN, FKBP1A, CSNK1G2, NIBAN2, DPYSL3, ABI1, IQGAP3, FLNA, RAB13, KIF24, MISP, MAP2K4, DCLK3, RTCB, LSM14A, NEK9, ATF2, STX1A, TUBGCP2, TESK2, EIF2AK1, TELO2, KLC4,
VIPAS39, PDLIM7, SPRR2A, ARHGAP8, CAD, TPX2, DIDO1, CANX, PPP2CA, PLEKHA7, BCAP29, HSPA8, EPHA6, TNK2, EPS8L2, PPP1R2, AP2A2, PDE4A, ANXA6, YWHAZ, PGM2, HSP90B1, WASHC2A, SEC22B, ACOX3,
AGAP2, CAPZA2, SCP2, HNF4A, PTPN2, PPP1R9B, TRIM29, PRDX1, NHERF1, CCT2, NME1, EEF1G, COG5, UCHL1, HCK, HNRNPU, CDC25C, SH3BP1, SNX17, SYK, COG3, PLEKHG3, NPEPPS, BAZ1B, CACYBP,
MELK, CPLX1, APPL2, NRBP1, EPB41L5, RABL2A, GNAI3, EIF4A1, GPRC5A, IGF1R, VAV2, GAK, SIN3A, RAB5A, RAB3GAP1, VPS11, TFRC, RASL11A, SNAP29, CTTN, BAZ1A, PFN1, PIK3C3, CDC73, LMTK1,
ERBIN, ARFGEF1, HNRNPK, CLASP2, PLEKHF2, PRKN, RPS6KA5, RABL3, MVB12A, CHMP2A, STAT6, FIBP, SMAD2, ANAPC5, ATP6V1D, PTPN1, DNMBP, RSU1, PSMA7, RPS6KA6, SFT2D3, EPHA3, DYNLRB1, SMAD4, SEC31A,
YBX3, RAB5B, RPS6KA2, EPHB4, RINT1, PHB1, SNX14, HIP1, MAPK7, ANAPC7, HADHA, RHOA, FNBP1L, FZR1, SERPINB5, SNX4, PCBP1, MYOF, MYH9, HTT, IPO7, RPS11, TP53, PAK4, SNX2,
DTNBP1, XPOT, AP3M1, ERGIC2, CASK, CPNE3, ANXA9, ACTC1, HLA-C, SELENBP1, PKN2, CCT3, MAPK6, HLA-B, VCP, CIB1, PLXNA2, DHX9, HAUS1, CKS1B, DYNC1I2, SNX15, OPA1, HIPK1, ATG3,
ATP6V1C2, VCL, WASF2, KLC2, WDFY1, TAGLN2, SLK, GBA1, FLII, CHMP5, DOCK1, SLC3A2, PLEK2, ROCK2, DTD1, WASL, NUP50, FYN, RAB18, PLK1, COPE, MAP1S, CSNK2B, TYK2, ATP6V1H,
RPS6KA1, EIF2B2, PKN1, EPS8, YKT6, TBC1D4, SEL1L, RHOT1, PUS1, RAP1GDS1, ATIC, STX7, SHC1, AXIN1, STAT3, ATG5, TPM1, SMC3, ANXA8, CDC5L, ASAH1, YES1, YIF1A, NEDD4L, HSPH1,
CABLES2, TRAPPC5, ASNS, USO1, HSPE1, SYNE2, FIG4, STX16, NEK11, CDC23, CSNK2A2, UNC93B1, NSUN2, PALM2AKAP2, EIF4G3, HAUS3, STX3, EZR, RAP2B, CUL3, PIP4K2C, COPA, HSP90AA1, CDIPT, ANP32B,
NUDC, BZW1, RAB14, TRIM25, MDH2, TBC1D1, CAMK2G, EXOC1, CA2, GOLIM4, CDC42, STX18, ACO2, SEPTIN2, CCNB1, ALPK3, EXOC2, GNB1, PITPNM1, MED14, ANXA3, ZWILCH, KRT19, DYNC1H1, NR3C1,
CDK5R2, NUMA1, PPP1R12A, ACVR1, HDAC4, KPNB1, RANGAP1, DYRK1A, ERLIN2, EPHA7, SNX1, VPS51, TUBB4B, AAK1, KIF2A, HUWE1, MLLT1, MARK1, RAB33B, VPS45, ANXA2, SKP1, PCK2, PDS5A, KIF26B,
SRC, ABR, COG4, DOK1, SNTB2, ATP5F1B, OSBPL11, NEDD1, LIMK2, RAB7A, ADAM10, TNFAIP8, HYOU1, RPS19, PTPN6, DYNC1LI1, DIAPH1, CCNE1, MNAT1, VPS28, CDK16, SARS1, BLOC1S5, KIF1A, PYGB,
AIDA, CCNG1, PPP2R1B, CDK7, NFAT5, USE1, CISD2, G3BP1, MARK3, KIF5B, RRAS2, ECSIT, SNX8, DGKK, TUBA3C, ACVR2B, ENO1, ATM, MAPK9, RB1, PITPNA, GSN, ANXA7, PRKAB1, USH1C,
PRKCA, GSK3A, STAMBPL1, GOSR1, PGK1, TJP1, RPS7, TSC1, ADD2, AURKA, ARF6, RAP1A, CSNK1A1L, TNPO2, MTOR, PKLR, SPEG, TXN, SYNJ1, SYN1, PRDX3, RACGAP1, SCFD2, SNPH, RAB17,
PPP1R7, TMX1, PIK3C2B, MAPKAPK3, CHN1, PLA2G4A, NPM1, CLK1, KIF11, NCSTN, RAB1B, GAPVD1, TBC1D15, EXOC7, STX5, ATP6V0D1, PDIA4, STIP1, SCAMP3, SMC2, AP2B1, RAB25, EIF2D, EPHB2, COPG1,
MAP3K2, TGFBR1, COPZ1, TBC1D10B, PSEN1, SET, VPS4B, BNIP1, KRT10, RIF1, PKN3, RPS2, PHLDA3, VPS26A, PACSIN2, TRIM28, SYNCRIP, TUBB1, EPRS1, FASN, GRIPAP1, CDK18, PRKAB2, SNRNP40, PLS1,
DNM1L, SEPTIN11, VAMP3, AKT1S1, RAB1A, GRIN2A, ABAT, CHP1, LIN7C, HAX1, SPECC1L, HNRNPA2B1, RAP2C, TPI1, ACTR3, HEBP2, CALR, NEU1, AZI2, SF3B1, PIK3R1, BLOC1S2, GANAB, CLOCK, CCNH,
UCHL3, H1-5, CDK4, CCND1, CDC42BPB, LYN, SEPTIN9, RPS24, CDK3, ATP6V1B2, ATP6V1C1, RPS25, FES, CLN5, OXSR1, ATG7, IDE, CDK5RAP1, PPP1R1B, GRB2, VAC14, SNX3, PRPF8, PDCD4, PABPC1,
TMEM94, SCAMP4, CS, ARAP1, EPS8L3, SIGMAR1, UBE2L3, EPB41L2, ACAD9, LAMTOR3, ABL2, CNPY3, PFKP, AFF4, PFKL, UHRF1, RAB35, DCK, KIF4A, CDK5RAP2, TTI1, PSMD2, MOB1B, RALB, BMPR1A,
TKT, LRCH4, TEC, PTP4A1, PSMB2, DPYSL4, HNRNPA1, GNAI1, SPTAN1, NKIRAS2, MEF2A, PSMC6, BTK, GAA, RPL34, NSDHL, VPS25, CCND3, RPS14, ESYT1, PRKCG, CCT7, MOGS, XPO5, PXN,
STX12, BLK, ZW10, ACLY, RPA1, RAB9A, CCDC50, CRMP1, PDHA1, CLPB, STOML2, KRT18, PITPNB, ACAP2, RIMS1, IDH2, AAR2, RHOG, VASP, VTA1, ABL1, P4HB, GOPC, PCTP, MYO6,
BRD3, AMPH, SHB, AP1M2, AHRR, RPL18, PURA, STK38, AP2A1, CNN2, PLEKHA1, STXBP2, GOLPH3L, CDC25B, TUBB, MAST1, RAN, IST1, GPI, MAP2K1, TAOK3, TANK, SACM1L, GIGYF2, CCND2,
LIMK1, PKM, EPHB1, ATP5F1A, ETFA, SH3GLB2, LAMP2, EIF2B4, GTPBP1, CHEK1, MCM5, SKP2, ERGIC1, NIF3L1, CTSA, SNAP23, NEXN, SNX27, CLTCL1, CRELD2
